Organism: Mus musculus
Source: miEAA, miRWalk GO mature

microRNAs (12):
mmu-miR-541-5p, mmu-miR-301b-3p, mmu-miR-9-5p, mmu-miR-133a-3p, mmu-miR-340-5p, mmu-miR-136-5p, mmu-miR-1a-3p, mmu-miR-15a-5p, mmu-miR-149-5p, mmu-miR-24-3p, mmu-miR-17-5p, mmu-miR-124-3p

microRNA set: GO0051489 regulation of filopodium assembly
